Organism: Homo sapiens
Source: Harmonizome dataset DisGeNET Gene-Phenotype Associations
Set type: phenotype
Association: gene-phenotype associations curated from genetic association studies
Measurement: genetic association by data aggregation from genome-wide association and other genetic association studies

Genes (16):
SEC23B, GJB6, KRT14, GJB3, PIK3CA, LMNA, KRT5, SDHB, FUCA1, KLLN, PTEN, GJB2, AKT1, ZMPSTE24, SDHD, SDHC

Set: Generalized Hyperkeratosis
Link: https://www.disgenet.org/browser/0/1/0/C1969913
